Organism: Schizosaccharomyces pombe
Source: Gene Ontology annotations
Aspect: molecular function
Evidence codes: IBA biological aspect of ancestor; IC inferred by curator; IDA direct assay; IEA electronic annotation; ISM sequence model; ISO sequence orthology; ISS sequence or structural similarity

Genes annotated directly (8):
- cbf5 (pseudouridylate synthase Cbf5): enables, ISO
- nhp2 (box H/ACA snoRNP complex subunit Nhp2): enables, IC PMID:10502409
- nop10 (snoRNP complex protein): enables, IC
- rpl2501 (60S ribosomal protein uL23): enables, IEA; ISO
- rpl35A02 (60S ribosomal protein eL33): enables, ISS
- rpl3702 (60S ribosomal protein eL37): enables, ISS
- rpl3703 (60S ribosomal protein eL37): enables, ISS
- tif310 (translation initiation factor eIF3j (p35)): enables, ISO

Genes annotated directly: enables, IEA (9):
mrp17, imp4, rpl902, brx1, rpf1, mrpl6, rpl901, imp3, rpl2502

Genes annotated directly: enables, IBA (7):
mra1, rps5, rps502, rrp17, rsm7, SPOM_SPBC365.04C, utp25

Genes annotated directly: enables, IEA; IBA (6):
- mrpl16 (mitochondrial 54S ribosomal protein uL16m)
- nam9 (mitochondrial 37S ribosomal protein uS4m)
- rpf2 (Brix domain-containing protein Rpf2)
- rps901 (40S ribosomal protein S9)
- rps902 (40S ribosomal protein uS4)
- SPOM_SPAC1B9.03C (ribosome biogenesis protein)

Genes annotated directly: enables, ISM (4):
rps1802, rpl802, rpl803, rpl801

Complexes and other annotated entities (1):
- DNA-directed RNA polymerase I complex: enables, IDA PMID:33536435

Further genes annotated to more specific terms (18):
rpl502, rsm18, erb1, rpl1201, rmp1, rrp16, sfc2, rpl501, rrp5, utp23, rpl1202, rpl2302, tor2, ppp1, mrpl38, rpp0, mrpl19, rpl2301

GO term: rRNA binding
Binding to a ribosomal RNA.
Identifier: GO:0019843
Parent terms: is a RNA binding
Child terms with annotated genes: 5S rRNA binding (4); rRNA primary transcript binding (5); large ribosomal subunit rRNA binding (9); small ribosomal subunit rRNA binding (3)
